Disease: NEPHROTIC SYNDROME, STEROID-RESISTANT, AUTOSOMAL RECESSIVE
Species: Homo sapiens
Database: DisGeNET, all sources
UMLS: C1868672
Class: Disease or Syndrome

Score 0.3 or more (30):
NPHS2, NUP93, NUP205, NPHS1, WT1, ACTN4, ARHGDIA, COL4A3, EMP2, MYO1E, PAX2, PTPRO, TRPC6, APOL1, NUP160, CD2AP, GAPVD1, PLCE1, ANKFY1, ANLN, TBC1D8B, NUP133, NUP107, XPO5, INF2,
NUP37, NUP85, COQ8B, ARHGAP24, CRB2

Score 0.1 to 0.3 (1):
AXDND1
